peptide-methionine (S)-S-oxide reductase activity
Xenopus tropicalis, Gene Ontology annotations

Catalysis of the reaction: L-methionyl-[protein] + [thioredoxin]-disulfide + H2O = L-methionyl-(S)-S-oxide-[protein] + [thioredoxin]-dithiol.

Identifier: GO:0008113
Synonyms: methionine sulfoxide (protein) reductase activity; peptide-methionine-(S)-S-oxide reductase activity; protein-methionine-S-oxide reductase activity
Parent terms: is a oxidoreductase activity, acting on a sulfur group of donors, disulfide as acceptor; is a catalytic activity, acting on a protein
Aspect: molecular function
Evidence codes: IBA biological aspect of ancestor; IEA electronic annotation

Genes annotated directly (2):
- msra.2 (methionine sulfoxide reductase A, gene 2): enables, IEA; IBA
- msra (methionine sulfoxide reductase A, gene 1): enables, IEA; IBA
